H3K9me3 Th17 Primary Cells
Homo sapiens, Enrichr library Epigenomics Roadmap HM ChIP-seq

Set type: genes marked by a histone modification in a cell type, from ChIP-seq
Resource: http://www.roadmapepigenomics.org/

Genes (60):
- DLX6-AS1 (DLX6 antisense RNA 1)
- DSC3 (desmocollin 3)
- CRH (corticotropin releasing hormone)
- GPR6 (G protein-coupled receptor 6)
- RASAL2 (RAS protein activator like 2)
- VEPH1 (ventricular zone expressed PH domain containing 1)
- B2M (beta-2-microglobulin)
- NFATC2 (nuclear factor of activated T cells 2)
- SNORD34 (small nucleolar RNA, C/D box 34)
- HOXD1 (homeobox D1)
- MAK (male germ cell associated kinase)
- PGK1 (phosphoglycerate kinase 1)
- FAM181A (family with sequence similarity 181 member A)
- GRIK1 (glutamate ionotropic receptor kainate type subunit 1)
- SCG3 (secretogranin III)
- ZFHX4 (zinc finger homeobox 4)
- ADAMTS7 (ADAM metallopeptidase with thrombospondin type 1 motif 7)
- HOXC4 (homeobox C4)
- GNB4 (G protein subunit beta 4)
- GLRA1 (glycine receptor alpha 1)
- LGMN (legumain)
- ANKRD34C (ankyrin repeat domain 34C)
- PCDHGA5 (protocadherin gamma subfamily A, 5)
- FBXO39 (F-box protein 39)
- MCC (MCC regulator of Wnt signaling pathway)
- OR10H3 (olfactory receptor family 10 subfamily H member 3)
- TFAP2A (transcription factor AP-2 alpha)
- HOXA11 (homeobox A11)
- HEY2 (hes related family bHLH transcription factor with YRPW motif 2)
- HOXC6 (homeobox C6)
- EVX2 (even-skipped homeobox 2)
- MIR615 (microRNA 615)
- PRSS38 (serine protease 38)
- RANBP17 (RAN binding protein 17)
- SP9 (Sp9 transcription factor)
- SIRPG (signal regulatory protein gamma)
- KLF14 (KLF transcription factor 14)
- EGR4 (early growth response 4)
- FAM47E (family with sequence similarity 47 member E)
- HOXD10 (homeobox D10)
- HMGCS1 (3-hydroxy-3-methylglutaryl-CoA synthase 1)
- YPEL3 (yippee like 3)
- RIPPLY2 (ripply transcriptional repressor 2)
- ZIC5 (Zic family zinc finger 5)
- ELAVL2 (ELAV like RNA binding protein 2)
- NRN1 (neuritin 1)
- MFSD11 (major facilitator superfamily domain containing 11)
- CA10 (carbonic anhydrase 10 (inactive))
- SNORD33 (small nucleolar RNA, C/D box 33)
- ELFN1 (extracellular leucine rich repeat and fibronectin type III domain containing 1)
- SIRPB1 (signal regulatory protein beta 1)
- SNORD32A (small nucleolar RNA, C/D box 32A)
- ZIC4 (Zic family zinc finger 4)
- PTPN21 (protein tyrosine phosphatase non-receptor type 21)
- HOXC5 (homeobox C5)
- EPS8 (EGFR pathway substrate 8, signaling adaptor)
- OR10H4 (olfactory receptor family 10 subfamily H member 4)
- TRIM36 (tripartite motif containing 36)
- TBX15 (T-box transcription factor 15)
- FAM47E-STBD1 (FAM47E-STBD1 readthrough)
